Factor: pha-4 (Defective pharyngeal development protein 4)
Organism: Caenorhabditis elegans
Source: ChIP-Atlas target genes
Method: ChIP-seq peaks within 1 kb of the transcription start site, averaged over public experiments; at most 1,000 genes are listed

Genes ranked by mean peak score (1000):
Y39B6A.43, C26H9A.3, rpl-3, cdc-48.1, ska-3, rps-12, rpl-15, K11H12.8, K11H12.1, rpl-35, Y57G11C.8, Y80D4G.2, rpl-18A, Y17G9B.5, cyc-2.1, iff-2, F54C9.14, C55C3.8, rpl-12, lin-54, tasp-1, rnf-113, K01G5.10, trf-2, puf-9,
atat-2, Y62E10A.3, eelo-2, cox-5A, mog-4, rps-20, ekl-4, spcs-3, K12H4.5, K12H4.3, C06A1.6, rps-3A, ifet-1, rpl-11.2, Y51B9A.5, ZK1248.17, H41C03.3, rps-19, hsr-9, glit-1, dnj-14, clec-9, set-21, rpl-7A, F39E9.14,
srh-246, cox-6B, nduc-2, Y71H2AM.20, set-16, drr-2, sco-1, C01F1.6, rml-4, C06B8.7, serp-1.1, sec-61.G, F32D8.7, F32D8.13, egg-5, F17E5.2, frm-5.2, gpap-1, scpr-1, eef-1G, ctf-4, ZK1053.2, ntl-11, tag-340, nhl-2,
tra-3, dld-1, nspg-9, rfc-4, eef-1A.1, K12H4.6, rpl-37A, bop-1, rps-23, dpm-3, W09C5.12, T27A8.7, rpl-31, sac-2, Y105C5A.1272, Y105C5A.1268, F36A2.7, wip-1, larp-1, K08D8.6, ins-39, K08D8.1, F07H5.13, C53C11.4, rad-54.L2,
rps-28, Y41D4B.4, mcrs-1, atp-1, cct-6, alh-9, cct-8, Y55F3AR.2, rab-18, par-2, kbp-4, rpl-22, ify-1, mig-5, cct-1, ZC506.1, rps-15A, polh-1, rps-15, F36A2.9, taf-12, eef-2, clsp-1, vig-1, vha-8,
C17H12.2, fust-1, asb-2, top-2, npp-3, rpn-3, hsp-110, eif-3.C, mtm-3, sre-47, pqn-51, K11D12.14, trap-3, sec-61.B, rps-10, tmem-39, mrpl-28, bag-1, his-37, C50F4.6, K08F11.1, eif-3.B, ntl-2.1, eef-1A.2, icd-2,
unc-16, ZK1098.12, rbc-2, ndua-8, Y54F10AM.15, tub-2, Y71G12A.5, fbxb-58, rpl-28, mrpl-49, zfyv-19, Y39B6A.5, wshc-2, rpl-35A, farl-11, eel-1, cup-14, ndub-8, rpl-5, col-38, elk-2, ttc-7, ddp-1, Y105E8A.14, fbxa-90,
efl-1, dnj-13, F54D5.9, mfsd-13.1, imb-1, spc-1, hsp-90, C47E8.4, C47E8.11, F53C11.5, spk-1, rheb-1, B0464.9, prp-8, bath-42, swp-1, rpl-23, bet-2, plrg-1, epg-9, nra-2, lin-53, wapl-1, htz-1, pld-1,
C04G6.2, ceh-38, malt-1, cbp-1, T26A8.4, pdtf-1, fdx-2, ahcy-1, mdt-19, apb-1, cdk-7, mif-3, F13G3.10, nhr-56, mrps-7, Y57G11C.3, zip-2, hsp-1, H05C05.2, ins-13, T28B8.1, C27B7.2, C34C12.8, T13G4.4, clec-196,
vps-32.1, icd-1, dnj-9, C56C10.7, dnj-11, F38A5.2, wwp-1, dpy-23, sqd-1, maa-1, C18D11.3, rps-13, nfx-1, otub-2, hsp-3, F08G2.5, C15H9.5, C30F2.2, rpn-9, T06D8.9, tba-2, C47B2.2, atp-3, F27C1.2, cmtr-1,
rps-24, hyls-1, hpo-9, rab-7, mex-1, W03C9.5, C09B7.2, ccar-1, imb-3, rpl-6, dnsn-1, C24H12.4, ndab-2, T09B4.3, taf-3, fau-1, rpl-39, C26F1.3, rps-16, mut-15, fib-1, hsp-12.3, F38E11.9, hat-1, M03C11.3,
ppm-2, lec-4, Y73F8A.26, wrt-5, pcn-1, agt-2, F09E5.3, set-26, hex-3, fbxb-85, tsr-2, tmie-1, smg-8, sym-4, F53A3.7, B0511.11, epn-1, rsp-2, rsp-1, Y71H2AM.3, elb-1, Y41C4A.9, Y41C4A.11, tmed-10, cpsf-1,
F02E9.5, Y57G11C.1130, W05H12.4, C01A2.1, C27C12.4, C27C12.1, sec-15, C28G1.2, ztf-7, fbxl-2, tim-1, Y75B8A.23, cnk-1, wdr-23, rpl-36A, nuo-1, C09H10.4, mrpl-15, hsp-60, Y22D7AL.10, mek-5, C37A2.8, dhs-25, D1005.4, D1005.10,
tba-1, cox-5B, vha-12, lin-7, Y54G11A.9, Y54G11A.17, elof-1, rpsa-1, rpl-13, rbg-3, B0393.8, akt-2, slrp-1, tag-65, ccz-1, C18B12.4, prp-19, emb-1, K10D2.5, hmgs-1, W04B5.5, W04B5.3, F25B4.4, Y53C12A.6, his-65,
his-57, his-47, sdha-1, trap-2, ile-2, pyk-1, R04F11.5, R04F11.2, rpb-11, W01G7.4, drap-1, ipla-3, attf-2, F09G2.2, tag-294, seip-1, rsp-6, C33H5.13, ruvb-2, T22D1.18, simr-1, C06A5.3, jtr-1, Y77E11A.7, Y59A8B.24,
rbg-1, plp-2, pha-4, rps-4, Y43B11AR.3, lpd-3, arrd-24, nhr-49, aakg-5, Y39G8B.2, fipr-17, Y48A6B.3, sri-5, rsr-1, rbd-1, T23F6.3, pabp-2, marc-3, vps-72, C17E4.11, mig-38, F40F11.3, lig-4, akap-17A, clk-2,
C07H6.2, tbc-14, C33A11.2, unc-82, zip-1, vps-60, F41E6.15, haf-3, F57A10.2, nrde-2, atad-3, tos-1, ppm-1.A, epg-7, Y62H9A.7, gex-3, F59A6.11, vps-39, chmp-7, fbxa-75, pck-2, vps-22, C27F2.9, zfp-3, clc-23,
spas-1, Y87G2A.18, Y87G2A.1, K02A6.3, Y18D10A.4, rpl-41.2, rpl-41.1, pdhk-2, gnrr-1, ndk-1, cert-1, rpl-19, cdc-6, acin-1, tif-1A, nhr-256, wee-1.3, Y53C12A.11, nbs-1, lin-9, clec-85, Y54G2A.40, egl-30, C53H9.4, rpl-38,
nhr-57, ahsa-1, C01G10.7, mif-4, ipla-6, unc-14, lgg-2, sucl-1, rpb-3, pas-4, scpl-3, Y39E4B.6, tomm-20, epg-6, F47G9.4, mrps-10, eor-2, edc-4, rpl-14, ubql-1, pdi-3, his-48, oga-1, C04A11.5, C07G1.15,
rps-17, nurf-1, svh-5, Y8A9A.2, nhr-50, uggt-1, cpi-2, dhhc-10, mrpl-55, thoc-7, rpl-29, B0513.4, imp-2, enpl-1, hel-1, C26D10.4, ego-2, Y53H1C.3, aipl-1, sti-1, klp-13, rab-5, pkc-3, nmat-2, ftt-2,
ZK632.10, xbp-1, mrpl-45, Y119D3B.12, lec-7, hrpa-1, F13C5.2, lec-1, pri-2, pqn-42, W02D9.2, phb-2, rsl-24D1, rsp-4, ndx-6, nlp-4, arrd-19, F59C6.18, F35F10.1, chd-7, cebp-1, F35A5.8, kgb-1, T07A9.12, pfd-1,
lmd-3, F01G4.6, fkb-1, C04A11.2, Y71A12B.12, rps-27A, F46H5.2, F21D5.7, F21D5.6, unc-94, clu-1, prp-40, ubc-6, aka-1, F48A11.4, hst-2, F44E5.4, atx-2, T07A9.14, ecps-1, rom-4, mrps-21, jmjd-1.2, hsp-16.41, hsp-16.2,
F29B9.11, misc-1, B0432.10, lin-23, tre-1, dad-1, his-68, his-67, alg-5, lin-59, citk-1, let-70, klc-1, atg-7, rpl-10a, Y71F9AL.9, srsx-6, pkhm-2, npp-8, his-66, his-58, gly-11, sec-3, ugt-20, pbs-1,
pafo-1, K08D12.3, F56H9.2, ife-2, bath-38, F52H3.11, C14A11.9, lam-1, W03F8.4, rps-21, snrp-3, C36B1.9, hrpu-1, T26C5.3, K02D10.8, Y41E3.13, haf-9, Y94H6A.3, tbc-11, pifk-1B, rps-3, sna-3, hpr-17, F32A11.1, ZC13.1,
rcat-1, nos-3, Y53C12B.1, Y48C3A.20, immt-1, set-4, F13H8.2, cox-4, C37C3.9, C37C3.2, C37C3.18, vha-1, sqv-3, eat-16, rpl-17, aps-3, Y48G8AL.7, rpa-2, kin-4, cyn-7, bath-36, tag-325, rpl-13A, lias-1, srx-115,
nduf-2.2, dlc-1, pole-3, gst-7, cnnm-2, R04E5.9, ucr-2.1, nmat-1, ZK1290.5, nhr-47, dnj-19, fce-2, F48F5.8, npp-14, cel-1, str-52, srbc-20, C16D2.1, klp-18, cogc-2, cept-2, nhx-8, C43G2.3, zip-4, nol-58,
snr-4, snrp-40.1, F08G12.3, pqn-59, unc-112, jun-1, srz-32, xnd-1, mdt-1.2, madf-11, wdr-37, F09C6.12, F09C6.11, swsn-3, mai-2, B0546.4, F54F2.6, cct-7, T10B5.4, nra-3, spin-4, smr-1, rsp-3, algn-5, Y45G5AM.9,
F02C12.3, klp-6, M02F4.2, rbm-39, atg-3, nucb-1, ubq-2, frg-1, ZK1010.2, rpl-9, lpd-7, vha-15, dpy-22, Y53G8AM.8, usp-4, his-62, his-61, C07H6.9, piki-1, F59B1.8, ZK632.11, pph-4.1, Y75B8A.31, nduf-11, maph-1.1,
F40F4.7, unc-23, H35N09.2, H35N09.1, enee-1, lin-66, F21C10.10, ash-2, nosr-1, gldi-8, F20D12.12, unc-40, npp-7, Y25C1A.8, gmps-1, cap-2, unc-108, swsn-6, perm-3, cgh-1, pcaf-1, mes-2, mdt-27, T10B5.3, lmn-1,
spe-15, cye-1, let-630, hcp-6, ivns-1, nhr-58, lin-49, M02D8.3, F44E7.4, Y54G11A.7, miz-1, lgg-1, fbxc-30, fbxc-29, dpsm-1, syd-2, cyc-1, C34B4.2, mogs-1, cls-2, R107.5, F13H10.8, eef-1B.1, aco-2, mgrn-1,
txdc-9, popl-1, mrps-17, gsy-1, syf-2, rpt-2, aps-1, K04G7.1, eif-3.E, B0511.17, rab-14, nipi-3, dnbp-1, Y105C5A.1, rpl-23A.2, C34B7.1, nhr-32, evl-14, dcn-1, Y43F8B.2, mdt-6, Y57E12AL.6, Y57E12AL.1, C42D4.13, srlf-7,
C49A9.10, nol-10, sms-2, gtbp-1, glt-3, K08F4.3, frm-10, hrpk-1, ZC204.13, tbb-1, rib-2, F58D5.5, nhr-104, R11E3.1, col-72, sdc-2, K11G12.6, vhp-1, sly-1, sip-1, spcs-2, mrg-1, egl-27, mrpl-40, gut-2,
eea-1, attf-3, F54C4.4, rpl-4, atg-18, B0041.8, gst-27, gst-26, wht-3, har-1, unc-76, lin-36, F47D12.9, rnf-1, ints-1, dyci-1, wts-1, T20F10.2, mdf-2, nduv-3, vbh-1, mrpl-17, smk-1, fip-4, F16B12.6,
nhr-66, mask-1, Y41D4A.6, Y41D4A.4, tmem-107, rps-26, pir-2, W06H8.6, ndc-80, col-2, F40E3.3, rae-1, cyp-31A2, fkb-6, F31D4.2, metl-1, ngat-1, rpl-34, ppm-1.H, C06B3.6, mans-3, sec-24.1, Y53F4B.9, Y53F4B.11, npp-12,
abcf-2, T27E9.2, T23H2.3, unc-85, nhr-48, let-391, his-54, his-53, his-52, his-51, his-22, his-21, his-20, his-19, zyg-1, sam-4, ddl-1, F59E12.17, frm-2, rme-4, sec-16A.2, sap-140, aagr-3, unc-115, T02E1.2,
hrg-1, czw-1, pinn-1, ufd-3, C05C10.5, vps-37, hsp-16.49, hsp-16.11, his-6, his-5, madd-3, Y97E10AR.1, Y92H12BM.1, T14B4.9, T14B4.3, Y47H10A.4, urm-1, taf-11.3, ZK154.4, romo-1, jhdm-1, cdk-5, apm-1, F55A12.5, slc-25A42,
cfim-1, natc-1, dnj-22, T13C5.6, C14F11.7, atg-9, K10B2.4, cerk-1, rplp-1, phb-1, rpl-27A, cec-5, K08F9.4, K08F9.1, ekl-5, dpy-27, vps-51, lin-35, glr-6, arr-1, atp-2, C34E10.12, C34E10.10, Y54E10A.6, npl-4.1,
rbr-2, C18B2.4, B0284.3, lec-6, bcmo-2, F53C3.1, F13E6.1, E01B7.2, C06H5.8, cyn-1, C06B3.7, R01B10.3, sax-2, mekk-3, F55A11.6, tspo-1, F38B7.3, F38B7.17, wdr-46, umps-1, D2005.4, D2005.3, srh-89, orc-5, mbk-1,
cyb-1, F25E5.1, ogt-1, ced-5, F01D4.5, smu-1, dlat-2, C30H6.9, C30H6.8, rbm-12, Y106G6D.5, R06C1.4, mdt-26, T24B8.3, F59E12.6, F59E12.15, ucr-2.2, thum-1, nfki-1, acl-8, alfa-1, Y56A3A.7, trr-1, nstp-6, C47D12.2,
pqn-39, pash-1, C55A6.7, cyn-3, C09H10.5, sop-2, hpo-26, mdl-1, K04F10.7, pdi-6, phm-2, lmp-1, intk-1, din-1, R13A5.7, C53D6.6, tag-281, tag-280, atfs-1, twf-2, gsp-2, rga-1, isy-1, aars-1, cpt-2
